Organism: Caenorhabditis elegans
Source: WormEnrichr library Phenotypes WormBase 2018
Set type: genes associated with a phenotype

Genes (32):
- par-2 (RING-type domain-containing protein)
- mel-26 (Protein maternal effect lethal 26;Protein roadkill)
- dlgr-1 (NET domain-containing protein;Protein kinase domain-containing protein)
- par-3 (PDZ domain-containing protein;Partitioning defective protein 3)
- ptc-1 (Protein patched homolog 1;SSD domain-containing protein)
- goa-1 (Guanine nucleotide-binding protein G(o) subunit alpha)
- bmk-1 (Kinesin-like protein)
- mbk-2 (Dual specificity tyrosine-phosphorylation-regulated kinase mbk-2)
- rsa-1 (Serine/threonine-protein phosphatase 2A regulatory subunit rsa-1)
- air-1 (Aurora kinase)
- ima-3 (Importin subunit alpha-3)
- ekl-1 (Tudor domain-containing protein)
- air-2 (Aurora/IPL1-related protein kinase 2)
- zyg-8 (Serine/threonine-protein kinase zyg-8)
- gpa-16 (Guanine nucleotide-binding protein alpha-16 subunit)
- kxd-1 (KxDL domain-containing protein)
- F21H12.2 (pseudo)
- klp-7 (Kinesin-like protein)
- ppfr-1 (Serine/threonine-protein phosphatase 4 regulatory subunit 1)
- epg-2 (Ectopic P granules protein 2)
- zen-4 (Kinesin-like protein)
- C13F10.7 (CCHC-type domain-containing protein)
- F44A2.3 (Lipid-binding serum glycoprotein C-terminal domain-containing protein)
- tbcd-1 (Tubulin-specific chaperone D)
- rack-1 (Small ribosomal subunit protein RACK1)
- ama-1 (DNA-directed RNA polymerase II subunit RPB1)
- gpr-2 (G-protein regulator 2)
- C27D9.1 (F-box domain-containing protein)
- gpr-1 (G-protein regulator 1)
- tpxl-1 (TPX2 domain-containing protein)
- Y53F4B.40 (pseudo)
- pfd-1 (putative prefoldin subunit 1)

Gene list: spindle elongation integrity defective early emb WBPhenotype:0000765
